adrenoleukodystrophy
Homo sapiens, Enrichr library OMIM Expanded

Set type: genes associated with a disease
Resource: http://www.omim.org/downloads

Genes (83):
- ADCY1 (adenylate cyclase 1)
- ADCY2 (adenylate cyclase 2)
- ADCY5 (adenylate cyclase 5)
- ADORA2A (adenosine A2a receptor)
- ADRB2 (adrenoceptor beta 2)
- AHR (aryl hydrocarbon receptor)
- AIP (AHR interacting HSP90 co-chaperone)
- AKAP13 (A-kinase anchoring protein 13)
- APC (APC regulator of Wnt signaling pathway)
- ARHGEF4 (Rho guanine nucleotide exchange factor 4)
- ARNT (aryl hydrocarbon receptor nuclear translocator)
- AXIN2 (axin 2)
- BUB1 (BUB1 mitotic checkpoint serine/threonine kinase)
- CAV1 (caveolin 1)
- CAV3 (caveolin 3)
- CCND1 (cyclin D1)
- CDK1 (cyclin dependent kinase 1)
- CDX2 (caudal type homeobox 2)
- CEBPA (CCAAT enhancer binding protein alpha)
- CGA (glycoprotein hormones, alpha polypeptide)
- CREB1 (cAMP responsive element binding protein 1)
- CREBBP (CREB binding lysine acetyltransferase)
- CRHR1 (corticotropin releasing hormone receptor 1)
- CSNK2A1 (casein kinase 2 alpha 1)
- CSNK2A2 (casein kinase 2 alpha 2)
- CTBP1 (C-terminal binding protein 1)
- CTNNB1 (catenin beta 1)
- CXCR2 (C-X-C motif chemokine receptor 2)
- DRD1 (dopamine receptor D1)
- DRD2 (dopamine receptor D2)
- EGFR (epidermal growth factor receptor)
- EP300 (EP300 lysine acetyltransferase)
- FOS (Fos proto-oncogene, AP-1 transcription factor subunit)
- FUS (FUS DNA/RNA binding protein)
- GIPC1 (GIPC PDZ domain containing family member 1)
- GNAI2 (G protein subunit alpha i2)
- GNAQ (G protein subunit alpha q)
- GNAS (GNAS complex locus)
- GTF2B (general transcription factor IIB)
- HDAC2 (histone deacetylase 2)
- HMGA2 (high mobility group AT-hook 2)
- HNF1A (HNF1 homeobox A)
- HNF1B (HNF1 homeobox B)
- HNF4A (hepatocyte nuclear factor 4 alpha)
- HSP90AA1 (heat shock protein 90 alpha family class A member 1)
- IGF1R (insulin like growth factor 1 receptor)
- IQGAP1 (IQ motif containing GTPase activating protein 1)
- JAK1 (Janus kinase 1)
- JAK2 (Janus kinase 2)
- KPNA2 (karyopherin subunit alpha 2)
- LHB (luteinizing hormone subunit beta)
- LHCGR (luteinizing hormone/choriogonadotropin receptor)
- MEN1 (menin 1)
- NCOR2 (nuclear receptor corepressor 2)
- NFKB1 (nuclear factor kappa B subunit 1)
- NHERF1 (NHERF family PDZ scaffold protein 1)
- NR2F1 (nuclear receptor subfamily 2 group F member 1)
- OPRD1 (opioid receptor delta 1)
- PEX1 (peroxisomal biogenesis factor 1)
- PEX10 (peroxisomal biogenesis factor 10)
- PEX13 (peroxisomal biogenesis factor 13)
- PEX26 (peroxisomal biogenesis factor 26)
- PEX5 (peroxisomal biogenesis factor 5)
- PIK3R1 (phosphoinositide-3-kinase regulatory subunit 1)
- PLAG1 (PLAG1 zinc finger)
- POU2F1 (POU class 2 homeobox 1)
- PPARA (peroxisome proliferator activated receptor alpha)
- PPP2CA (protein phosphatase 2 catalytic subunit alpha)
- PRKACA (protein kinase cAMP-activated catalytic subunit alpha)
- PTGIR (prostaglandin I2 receptor)
- PTK2 (protein tyrosine kinase 2)
- PTPN13 (protein tyrosine phosphatase non-receptor type 13)
- PTPRK (protein tyrosine phosphatase receptor type K)
- PTPRU (protein tyrosine phosphatase receptor type U)
- RELA (RELA proto-oncogene, NF-kB subunit)
- RGS18 (regulator of G protein signaling 18)
- SMAD1 (SMAD family member 1)
- STAT3 (signal transducer and activator of transcription 3)
- TFAP2A (transcription factor AP-2 alpha)
- THRA (thyroid hormone receptor alpha)
- TSHB (thyroid stimulating hormone subunit beta)
- TSHR (thyroid stimulating hormone receptor)
- VIPR1 (vasoactive intestinal peptide receptor 1)
